Organism: Caenorhabditis elegans
Source: WormBase phenotype annotations

Genes whose perturbation gives this phenotype (50):
- trpl-2 (Ion_trans domain-containing protein): (allele) WBPaper00043908
- lin-39 (Homeobox protein lin-39): (allele) WBPaper00043908
- npr-8 (G-protein coupled receptors family 1 profile domain-containing protein;putative G-protein coupled receptor npr-8): (allele) WBPaper00043908
- egl-36 (Potassium voltage-gated channel protein egl-36): (allele) WBPaper00043908
- egl-13 (HMG box domain-containing protein;Transcription factor egl-13): (allele) WBPaper00043908
- egl-17 (uncharacterized protein): (allele) WBPaper00043908
- nlp-15 (Neuropeptide-Like Protein): (allele) WBPaper00043908
- syg-2 (Nephrin;Synaptogenesis protein syg-2): (allele) WBPaper00043908
- ins-4 (putative insulin-like peptide beta-type 1): (allele) WBPaper00043908
- egl-8 (1-phosphatidylinositol 4,5-bisphosphate phosphodiesterase;1-phosphatidylinositol 4,5-bisphosphate phosphodiesterase beta egl-8;Phosphoinositide phospholipase C): (allele) WBPaper00043908
- ins-15 (INSulin related): (allele) WBPaper00043908
- nlp-14 (Neuropeptide-Like Protein): (allele) WBPaper00043908
- flp-6 (QQDSEVEREMM): (allele) WBPaper00043908
- flp-3 (TPLGTMRF-amide): (allele) WBPaper00043908
- egl-23 (Potassium channel domain-containing protein): (allele) WBPaper00043908
- snf-2 (Transporter): (allele) WBPaper00043908
- egl-40: (allele) WBPaper00043908
- mir-124 (ncRNA): (allele) WBPaper00043908
- egl-37: (allele) WBPaper00043908
- C29E6.8 (ncRNA): (allele) WBPaper00043908
- trp-2 (Transient receptor ion channel domain-containing protein): (allele) WBPaper00043908
- lig-4 (DNA ligase IV): (allele) WBPaper00043908
- M01A10.7 (ncRNA): (allele) WBPaper00043908
- trpa-2 (Ion_trans domain-containing protein): (allele) WBPaper00043908
- nlp-3 (Neuropeptide-Like Protein): (allele) WBPaper00043908
- pkc-1 (Protein kinase C;Protein kinase C-like 1B): (allele) WBPaper00043908
- ins-16 (INSulin related): (allele) WBPaper00043908
- T01B6.1 (uncharacterized protein): (allele) WBPaper00043908
- unc-29 (Acetylcholine receptor subunit beta-type unc-29): (allele) WBPaper00043908
- nlp-2 (Neuropeptide-Like Protein): (allele) WBPaper00043908
- npr-2 (G-protein coupled receptors family 1 profile domain-containing protein): (allele) WBPaper00043908
- ins-3 (putative insulin-like peptide beta-type 3): (allele) WBPaper00043908
- gar-2 (G-protein coupled receptors family 1 profile domain-containing protein;Muscarinic acetylcholine receptor gar-2): (allele) WBPaper00043908
- egl-18 (Putative transcription factor egl-18): (allele) WBPaper00043908
- egl-21 (Carboxypeptidase E): (allele) WBPaper00043908
- unc-31 (Calcium-dependent secretion activator): (allele) WBPaper00043908
- egl-28: (allele) WBPaper00043908
- trpa-1 (Ion transport domain-containing protein;Transient receptor potential cation channel subfamily A member 1 homolog): (allele) WBPaper00043908
- syg-1 (Ig-like domain-containing protein;Synaptogenesis protein syg-1): (allele) WBPaper00043908
- egl-44 (TEA domain-containing protein;Transcription enhancer factor-like protein egl-44): (allele) WBPaper00043908
- F55A8.7: (allele) WBPaper00043908
- ins-31 (INSulin related): (allele) WBPaper00043908
- pmk-1 (Mitogen-activated protein kinase pmk-1): (allele) WBPaper00043908
- flp-9 (KPSFVRF-amide 2): (allele) WBPaper00043908
- unc-8 (Degenerin unc-8): (allele) WBPaper00043908
- osm-9 (Ion transport domain-containing protein): (allele) WBPaper00043908
- gon-2 (LSDAT_euk domain-containing protein;Transient receptor potential channel): (allele) WBPaper00043908
- ins-2 (putative insulin-like peptide beta-type 2): (allele) WBPaper00043908
- tom-1 (Lethal giant larvae homologue 2 domain-containing protein;V-SNARE coiled-coil homology domain-containing protein): (allele) WBPaper00043908
- W07E11.1 (glutamate synthase (NADH)): (allele) WBPaper00043908

Phenotype: turning frequency reduced
Animals exhibit a decrease in the frequency of execution of the behavior by which the animal alters its trajectory of movement compared to control, excluding shifts from forward to backward movements (this is reversal).
Identifier: WBPhenotype:0002314
Parent terms: is a turning frequency variant
